Organism: Mus musculus
Source: PANTHER Pathway, Enrichment Map gene sets
Note: members projected from human orthologs

Genes (31):
Adcy2 Adcy7 Gnai1 Gnai2 Gnai3 Gnao1 Gnb1 Gnb2 Gnb3 Gnb4 Gnb5 Gng10 Gng11 Gng12 Gng2 Gng3 Gng4 Gng7 Gng8 Gngt2 Htr1a Htr1b Htr1d Htr1f Kcnk3
Kcnk9 Prkaca Prkacb Prkar2a Prkar2b Prkx

Pathway: 5HT1 type receptor mediated signaling pathway
Identifier: P04373
